Organism: Homo sapiens
Source: miEAA, miRTarBase mature

microRNAs (1):
- hsa-miR-34a-5p

microRNA set: CASP6
